endosome transport via multivesicular body sorting pathway
Mus musculus, Gene Ontology annotations

The directed movement of substances from endosomes to lysosomes or vacuoles by a pathway in which molecules are sorted into multivesicular bodies, which then fuse with the target compartment.

Identifier: GO:0032509
Synonyms: endosome transport via MVB sorting pathway
Parent terms: is a endosomal transport; is a multivesicular body sorting pathway
Child terms with annotated genes: endosome to lysosome transport via multivesicular body sorting pathway (19); late endosome to vacuole transport via multivesicular body sorting pathway (12)
Aspect: biological process
Evidence codes: IBA biological aspect of ancestor; IEA electronic annotation; ISO sequence orthology; ISS sequence or structural similarity

Genes annotated directly (5):
- Dennd10 (DENN domain containing 10): involved in, ISS; IEA
- Laptm4b (lysosomal-associated protein transmembrane 4B): involved in, ISS; ISO
- Pdcd6ip (programmed cell death 6 interacting protein): involved in, ISO
- Vps28 (vacuolar protein sorting 28): involved in, IEA
- Vps36 (vacuolar protein sorting 36): involved in, IEA

Genes annotated directly: involved in, IEA; ISO (5):
Vps4b, Vps4a, Chmp4c, Sort1, Rilp

Genes annotated directly: involved in, IBA (6):
- Chmp1a (charged multivesicular body protein 1A)
- Chmp2a (charged multivesicular body protein 2A)
- Chmp1b2 (charged multivesicular body protein 1B2)
- Chmp1b (charged multivesicular body protein 1B)
- Chmp3 (charged multivesicular body protein 3)
- Chmp2b (charged multivesicular body protein 2B)

Further genes annotated to more specific terms (15):
- Chmp4b (charged multivesicular body protein 4B)
- Chmp5 (charged multivesicular body protein 5)
- Chmp6 (charged multivesicular body protein 6)
- Chmp7 (charged multivesicular body protein 7)
- Lyst (lysosomal trafficking regulator)
- Mvb12a (multivesicular body subunit 12A)
- Ptpn23 (protein tyrosine phosphatase, non-receptor type 23)
- Rufy4 (RUN and FYVE domain containing 4)
- Snf8 (SNF8, ESCRT-II complex subunit, homolog (S. cerevisiae))
- Snx32 (sorting nexin 32)
- Stam (signal transducing adaptor molecule (SH3 domain and ITAM motif) 1)
- Ubxn6 (UBX domain protein 6)
- Vcp (valosin containing protein)
- Vps25 (vacuolar protein sorting 25)
- Vta1 (vesicle (multivesicular body) trafficking 1)
